Set: Autosomal recessive severe congenital neutropenia due to CXCR2 deficiency ORPHA:420699
Species: Homo sapiens
Database: Enrichr library Orphanet Augmented 2021
Set type: genes associated with a disease
Resource: http://www.orphadata.org/

Genes (101):
TIPE2, PEAK3, CX3CR1, CLEC4D, LST1, CLC, PTAFR, LILRA1, RPL7AP64, C5AR1, RNASE2, PADI4, SIGLEC7, RASGRP4, NCF1, FPR2, DEFA1, AC018755, SIGLEC9, CEACAM3, CD300LF, AQP9, CLEC12A, FFAR2, HK3,
MEFV, RGS18, TSPAN16, CXCR2, LILRA6, C16orf54, LIPN, CLEC7A, SIRPB1, S100A12, FCGR3B, SLC11A1, LRRC25, P2RY13, LILRB2, CAMP, GAPT, CD300LB, FPR1, SIRPB2, CSF3R, IGSF6, MCEMP1, CMTM2, CEACAM4,
LILRA2, CD300A, CXCR1, HCK, VNN2, FCER1G, TREML2, S100A8, FGR, MNDA, NCF1B, FCN1, SIGLEC10, NLRP9P1, NLRP12, JAML, IL18RAP, PROK2, AC079325, MYO1F, LILRA5, LILRA3, CCR2, ADGRE3, NCF1C,
S100A9, PRAM1, DEFA3, ARL11, CYTH4, ITGAX, APOBEC3A, BIN2, CXCR2P1, C3orf86P, TREM1, SIGLEC14, CFP, DPEP2, OR52K3P, NCF4, SIGLEC5, CR1, NFAM1, ADGRG3, TREML1, SIRPD, CD244, C11orf21, TLR8,
TYROBP
